microRNA set: YWHAB
Species: Homo sapiens
Database: miEAA, miRTarBase mature

microRNAs (67):
hsa-miR-5582-5p hsa-miR-143-3p hsa-miR-152-3p hsa-miR-4781-3p hsa-miR-3663-3p hsa-miR-619-3p hsa-miR-513a-3p hsa-miR-4753-3p hsa-miR-3135b hsa-miR-504-3p hsa-miR-3689b-3p hsa-miR-122-5p hsa-miR-378a-5p hsa-miR-631 hsa-miR-148a-3p hsa-miR-1255b-5p hsa-miR-30b-3p hsa-miR-3614-5p hsa-miR-3689c hsa-miR-6088 hsa-miR-6779-5p hsa-miR-6809-3p hsa-miR-3689a-3p hsa-miR-551b-5p hsa-miR-3661
hsa-miR-8085 hsa-miR-6878-5p hsa-miR-4770 hsa-miR-6758-3p hsa-miR-744-3p hsa-miR-6744-5p hsa-miR-4299 hsa-miR-7850-5p hsa-miR-1270 hsa-miR-218-5p hsa-miR-620 hsa-miR-4531 hsa-miR-769-5p hsa-miR-221-3p hsa-miR-6788-5p hsa-miR-148b-3p hsa-miR-3652 hsa-miR-4269 hsa-miR-513c-3p hsa-miR-130b-5p hsa-miR-6715b-5p hsa-miR-1909-5p hsa-miR-1273h-5p hsa-miR-30c-2-3p hsa-miR-627-3p
hsa-miR-877-3p hsa-miR-6501-5p hsa-miR-4457 hsa-miR-5094 hsa-miR-6780a-5p hsa-miR-1301-3p hsa-miR-143-5p hsa-miR-3606-3p hsa-miR-542-3p hsa-miR-1255a hsa-miR-887-5p hsa-miR-4423-5p hsa-miR-30c-1-3p hsa-miR-4430 hsa-miR-4683 hsa-miR-4325 hsa-miR-6731-5p
